# PMC6237764-41388 2018 400 MOESM9 ESM.xlsx-N2KO down-AC006115 3

Organism: Homo sapiens
Source: Enrichr library Rummagene signatures
Set type: gene sets mined from supplementary tables of open-access papers
Resource: https://rummagene.com/

Labelled down (340):
SSX1, COX7A2, VAMP7, GNB3, CHRNA9, ANXA8L1, GID4, CYB561D2, UGT1A9, UBE2D3, FXN, PKNOX1, TGFB3, PCNP, DPPA4, CSNK2A3, TPD52L1, NR2F2, CCN4, PLEKHF1, ISG20, ICOSLG, METTL14, ZNF722, ZNF579,
UBAC2, LRRC34, DNAJB6, FUZ, NID2, NUPR1, EIF1, ULBP1, DET1, LAPTM5, ASB6, CYB5A, ATP13A2, RAB43, IL18BP, NECAP2, PSMA6, KRT7, RGS4, TMEM268, PCDHA8, MRPS2, TLE4, AMTN, PAIP1,
GAL, AASDH, USP20, FBXO22, PCDHGA8, ECSIT, RPL27A, NDUFAF8, TMED3, DCAF13, PPAN-P2RY11, TRIM16L, ANKRD42, CHAC1, SPIRE2, DNER, PPM1A, CXCL12, FBXL14, ADGRF4, PRKAR1B, TINF2, SCAPER, ZNF582, ULBP3,
MAZ, CGB8, NCOA7, SEPHS1, MGP, FOXM1, ISY1-RAB43, KLHL35, CSNK2A1, PCK2, TUBB6, CCL3L1, PITPNA, IGSF9B, TSPAN9, CCL3L3, LEF1, PRR22, RNF8, RMND1, SSX7, ZNF665, WDR27, AGMAT, CGB1,
PRRX1, PIM1, CALHM2, ZNF121, ZNF322, LRRC17, SCG3, VTI1B, SAA2, ERGIC2, LHB, HMGN5, FOXR2, TMEM258, DOK1, AOX1, SCO1, ARHGAP27, MED26, ZSWIM7, IL12RB1, ZNF679, SLC35H1, PIGP, LRBA,
CSF1R, MGST1, MTHFS, EIF4EBP3, MAGEB1, RFX1, ZNF263, RIPPLY2, YBX3, SSX2, TNFRSF1A, RTEL1, TMUB1, ARHGAP18, UGT1A10, CGB5, SVIP, H2BC5, CST3, SOD2, FMO3, ZNF347, CXCR4, ZBTB32, CLUH,
MTERF1, MAGEB2, SRRD, MYLK2, CRACR2A, HACD2, EHMT1, SMIM3, HOXA3, SSX9P, PCDHGA2, BBLN, SULF1, ZDHHC13, ABHD16A, KCTD7, TMEM145, PLEKHJ1, ICAM2, FAM89B, LAMB3, SBSN, RXRG, PFDN6, OASL,
ACTG1, NOX4, CGB3, FAP, MAGEB4, NTMT1, PPAN, WRAP53, SSX4B, RPL13, NACA, COL3A1, DPH2, UGT1A7, KCNN4, NBL1, TMEM156, PCED1B, AOAH, MMP7, WDR73, SCG5, DEF8, MRPS33, ADAT2,
FAM184A, SRSF9, ARHGEF12, PKP2, ZNF384, DNAJC12, UNC5B, SAT1, UBE2K, SIGLEC6, LRP4, ARHGEF37, TBC1D7, VCAM1, RPL10L, ABHD17A, BEX1, TBC1D32, RHOF, ZSCAN18, PIH1D2, PID1, DDX39B, FAM217B, ISY1,
DPM2, CCDC28A, H2BC13, NLRX1, TGIF1, ORAI3, SOCS2, GLIS1, DDIT4, DPM3, SSX4, SSX6P, SYDE1, PLA2G12A, TDO2, PCDHA6, TMBIM6, PLEK2, COL5A3, CD33, TSKU, SREBF1, RUNX3, SPECC1, ZNF493,
VIPR1, EXO5, MTHFD2, SSX5, HYPK, LY6G5B, SLC6A9, GNL1, ARHGDIB, ZNF506, TMEM53, ITGAE, ALDH1L2, GOSR1, UGT1A8, REPIN1, M6PR, ADAM19, ZNF600, CGB7, GNB1L, ANXA8, CFL1, CGB2, MRTFB,
HNRNPH2, SSX8P, CFI, CHRNA5, SMAD2, ZNF160, CCL18, TCEA1, SCG2, TRIM16, TM7SF2, TFF1, D2HGDH, PAQR3, SSX3, RPS15A, UHMK1, FOXS1, PLPP3, THBS2, EYA3, JPH3, MPZL1, TNF, CCL20,
MICOS10-NBL1, UBE2Q2, RSAD2, KRT17, CCL5, CEP57, ZC3H10, NUP62CL, CREB3L1, PRDM15, SLC7A11, CCL3, EPHB6, PHC1, VHL, KRT14, COX7A2P2, LIN28B, ZNF735, DAPK2, ULBP2, PEX19, ZNF358, SERPINH1, RAD51AP1,
BEX2, MRPL51, BCHE, CDRT4, COMMD5, ANK2, SSX2B, ADAMTS5, SAA1, PRICKLE4, ZNF486, SERPINB2, KRT75, PSAT1, ZNF511

Study: PMC6237764
